MP_ENLARGED_OVARY
Mus musculus, MSigDB 2026.2.Mm, Mammalian Phenotype Ontology

increased size of the female reproductive gland containing the germ cells

Exact source: MP:0004832

Members (51):
Col10a1, Fsd2, Chst8, Thoc6, Star, Btg1, Tiparp, Crabp1, Tph2, Alas1, Ddx20, Xpo5, Gna15, Fmo3, Pcyt1b, Tbl1xr1, Spata46, Disp3, Wrn, Entr1, Inha, Slitrk2, Atp11b, Tial1, Lamtor1,
Mir505, Pja1, Foxo3, Spz1, Mcm9, Dele1, Nol3, Fat3, Hsd17b1, Mllt10, Pdss1, Chic2, Shank1, Or1e1c, Men1, Acsl4, Spred3, Cdkn1b, Cdh5, Efcab5, Amh, Kit, Maf, Nr1h3, Gnptab,
Nnmt
